# FLUVASTATIN

Organism: Homo sapiens
Source: DGIdb

Targets (11):
- ABCB1 (ATP binding cassette subfamily B member 1): PharmGKB
- HMGCR (3-hydroxy-3-methylglutaryl-CoA reductase): inhibitor; ChEMBL, GuideToPharmacology, TEND, TTD, TdgClinicalTrial
- CETP (cholesteryl ester transfer protein): PharmGKB
- LIPC (lipase C, hepatic type): PharmGKB
- NR2E3 (nuclear receptor subfamily 2 group E member 3): DTC
- NR1I2 (nuclear receptor subfamily 1 group I member 2): PharmGKB
- ABCG2 (ATP binding cassette subfamily G member 2 (JR blood group)): PharmGKB
- APOE (apolipoprotein E): PharmGKB
- CYP3A4 (cytochrome P450 family 3 subfamily A member 4): PharmGKB
- IDH1 (isocitrate dehydrogenase (NADP(+)) 1): DTC
- HLA-DRB1 (major histocompatibility complex, class II, DR beta 1): PharmGKB
